Organism: Rattus norvegicus
Source: Rat Genome Database disease ontology annotations
Evidence codes: ISO sequence orthology

Genes annotated directly (1):
- Actn2 (actinin alpha 2): ISO from CTD; ISO from OMIM; ISO from ClinVar PMID:14567970

Disease: dilated cardiomyopathy 1AA
A dilated cardiomyopathy that has material basis in mutation in the ACTN2 gene on chromosome 1q43.
Identifier: DOID:0110428
Synonyms: CARDIOMYOPATHY, DILATED, 1AA, WITH OR WITHOUT LEFT VENTRICULAR NONCOMPACTION; CMD1AA
Parent terms: is a autosomal dominant disease; is a dilated cardiomyopathy
